Gene set: regulation of ovulation (GO:0060278)
Species: Drosophila melanogaster
Database: FlyEnrichr library GO Biological Process GeneRIF Predicted zscore
Set type: genes predicted for the term from their co-expression with genes already linked to it

Genes (21):
Acp26Aa, Acp36DE, Acp62F, bab2, Blimp-1, crb, ed, Est-6, GEFmeso, Gmap, hth, jvl, LpR2, noc, Nrg, rg, rst, siz, stl, vvl, Wdr62
